Organism: Saccharomyces cerevisiae
Source: YeastEnrichr library GO Biological Process 2018
Set type: genes annotated to a Gene Ontology biological process

Genes (18):
VID28, FYV10, UBC8, UBP14, GID7, SIP4, VID24, VID30, GSM1, SDH7, RMD5, SNF4, RDS2, TSA1, SNF1, GID10, ERT1, GID8

Gene set: regulation of gluconeogenesis (GO:0006111)
